Structure: nephrogenic zone
Species: Mus musculus
Database: Alliance of Genome Resources curated wild-type expression
Identifier: EMAPA:27721
Parent terms: part of metanephros; part of renal cortex
Child terms with annotated genes: nephrogenic interstitium (152); ureteric tip (1096); cap mesenchyme (1049); pretubular aggregate (84); ureteric tree terminal branch excluding tip itself (96)
Aspect: anatomical structure
Further genes annotated only to more specific terms: 1157

Genes expressed here (345):
- 5730407O05Rik: (TS23, RNA in situ)
- 6720477C19Rik: (TS21, RNA in situ)
- 9230104K21Rik: (TS23, RNA in situ)
- 9230110F11Rik (RIKEN cDNA 9230110F11 gene): (TS23, RNA in situ)
- Acaa2 (acetyl-CoA acyltransferase 2): (TS26, RNA in situ)
- Ackr3: (TS21, RNA in situ)
- Adamts16: (TS26, RNA in situ)
- Adamts5 (ADAM metallopeptidase with thrombospondin type 1 motif 5): (TS23, RNA in situ)
- Adcy8: (TS23, RNA in situ)
- Adgrg1: (TS26, RNA in situ)
- Agtr2: (TS21, RNA in situ) PMID:10024874
- Aktip: (TS26, RNA in situ)
- Aldh1a2: (TS26, RNA in situ); (TS21, RNA in situ)
- Aldh4a1: (TS26, RNA in situ)
- Aldh7a1 (aldehyde dehydrogenase family 7, member A1): (TS26, RNA in situ)
- Aldh9a1: (TS26, RNA in situ)
- Alx1 (ALX homeobox 1): (TS23, RNA in situ)
- Amph: (TS26, RNA in situ)
- Ano1: (TS23, RNA in situ)
- Ap1m2: (TS26, RNA in situ)
- Aqp3: (TS28, RNA in situ)
- Arpc1b: (TS21, RNA in situ)
- Atoh8: (TS27, RNA in situ) PMID:16937370
- Atp1b1: (TS26, RNA in situ)
- Atp6v1e1: (TS26, RNA in situ)
- Aurkb: (TS22, RNA in situ) PMID:28535371
- B4galt6: (TS26, RNA in situ)
- Bach2os: (TS23, RNA in situ)
- Baz2a: (TS23, RNA in situ)
- Bcl6b: (TS23, RNA in situ)
- Bmp2: (TS23, RNA in situ)
- Bmp4 (bone morphogenetic protein 4): (TS26, RNA in situ)
- C1qbp: (TS23, RNA in situ)
- C1qtnf3 (C1q and tumor necrosis factor related protein 3): (TS23, RNA in situ)
- Ca2: (TS26, RNA in situ)
- Cacnb4: (TS23, RNA in situ)
- Calb1: (TS26, RNA in situ); (TS23, immunohistochemistry)
- Capg: (TS23, RNA in situ)
- Casp4: (TS23, RNA in situ)
- Ccdc86: (TS23, RNA in situ)
- Ccna2: (TS22, RNA in situ) PMID:28535371
- Ccnb1 (cyclin B1): (TS22, RNA in situ) PMID:28535371
- Ccnd1: (TS23, RNA in situ)
- Cd200: (TS23, RNA in situ)
- Cd24a: (TS23, RNA in situ); (TS21, RNA in situ)
- Cd2ap: (TS26, RNA in situ); (TS21, RNA in situ)
- Cdca2: (TS22, RNA in situ) PMID:28535371
- Cdca3: (TS22, RNA in situ) PMID:28535371
- Cdca8: (TS22, RNA in situ) PMID:28535371
- Cdh1: (TS26, RNA in situ)
- Cdh11 (cadherin 11): (TS23, RNA in situ)
- Cdh4: (TS23, RNA in situ); (TS20, RNA in situ); 1 more
- Cdk1: (TS22, RNA in situ) PMID:28535371
- Cdkn1a: (TS21, RNA in situ)
- Cenpa: (TS22, RNA in situ) PMID:28535371
- Cenpu: (TS23, RNA in situ) PMID:23724000; (TS27, RNA in situ) PMID:23724000
- Cited1: (TS27, RNA in situ); (TS23, RNA in situ)
- CJ186046Rik: (TS23, RNA in situ)
- Ckap2l: (TS22, RNA in situ) PMID:28535371
- Cldn1: (TS26, RNA in situ)
- Cldn6: (TS23, RNA in situ)
- Cldn8: (TS23, RNA in situ); (TS26, RNA in situ)
- Clu: (TS20, RNA in situ)
- Col18a1: (TS23, RNA in situ)
- Col23a1: (TS23, RNA in situ)
- Col3a1: (TS21, RNA in situ); (TS23, RNA in situ)
- Col4a3: (TS23, RNA in situ)
- Col5a2: (TS23, RNA in situ)
- Col6a3 (collagen, type VI, alpha 3): (TS23, RNA in situ)
- Col9a1: (TS23, RNA in situ)
- Crym: (TS25, RNA in situ); (TS27, RNA in situ)
- Csnk1a1 (casein kinase 1, alpha 1): (TS26, RNA in situ)
- Csrp1: (TS23, RNA in situ)
- Ctnna1: (TS26, RNA in situ)
- Ctxn3: (TS21, RNA in situ)
- Cux1: (TS27, RNA in situ) PMID:8840273; (TS21, RNA in situ) PMID:8840273
- Cxcl12: (TS26, RNA in situ)
- Cyp1b1: (TS23, RNA in situ)
- Cyp4a10: (TS23, RNA in situ)
- Cyp4x1: (TS23, RNA in situ)
- Cyp7b1: (TS26, RNA in situ)
- Dact1: (TS23, RNA in situ)
- Dcx: (TS21, RNA in situ)
- Ddt: (TS21, RNA in situ)
- Disp1: (TS23, RNA in situ)
- Dkk1: (TS26, RNA in situ); (TS23, RNA in situ)
- Dld: (TS26, RNA in situ)
- Dll1: (TS26, knock-in reporter) PMID:10473134; (TS23, RNA in situ); 1 more
- Dnajc15: (TS21, RNA in situ)
- Dnm3os: (TS23, RNA in situ)
- Dnmt1: (TS28, RNA in situ) PMID:30518531
- Dnmt3a: (TS27, RNA in situ) PMID:30518531; (TS28, RNA in situ) PMID:30518531
- Dnmt3b: (TS28, RNA in situ) PMID:30518531; (TS27, RNA in situ) PMID:30518531
- Dpf3: (TS23, RNA in situ)
- Dstyk: (TS26, immunohistochemistry) PMID:23862974
- Dusp6 (dual specificity phosphatase 6): (TS23, RNA in situ)
- Dzip1: (TS23, RNA in situ)
- Edaradd: (TS23, RNA in situ)
- Egr1: (TS23, RNA in situ)
- Ehbp1l1: (TS23, RNA in situ)
- Ehf: (TS23, RNA in situ)
- Elavl1: (TS23, RNA in situ)
- Emilin1: (TS23, RNA in situ)
- Emx2 (empty spiracles homeobox 2): (TS23, RNA in situ); (TS20, RNA in situ)
- Enc1: (TS21, RNA in situ)
- Epha4 (Eph receptor A4): (TS21, RNA in situ)
- Eps8l2: (TS26, RNA in situ)
- Eral1: (TS23, RNA in situ)
- Esrra: (TS23, RNA in situ)
- Etv4: (TS23, RNA in situ)
- Extl3: (TS26, RNA in situ)
- Eya1 (EYA transcriptional coactivator and phosphatase 1): (TS23, RNA in situ); (TS20, RNA in situ) PMID:21128305; 1 more
- Eya4: (TS23, RNA in situ)
- Ezr: (TS26, RNA in situ)
- Fbxo5 (F-box protein 5): (TS22, RNA in situ) PMID:28535371
- Fgf1: (TS26, RNA in situ)
- Fgf20: (TS23, RNA in situ)
- Fgfr1: (TS26, RNA in situ)
- Fgfr2: (TS20, RNA in situ) PMID:21128305
- Fhl2 (four and a half LIM domains 2): (TS23, RNA in situ)
- Foxa1: (TS23, RNA in situ)
- Foxd1: (TS27, RNA in situ); (TS23, RNA in situ)
- Foxi2: (TS23, RNA in situ)
- Foxp2 (forkhead box P2): (TS21, RNA in situ)
- Frk: (TS26, RNA in situ)
- Fyn: (TS26, RNA in situ)
- Gart: (TS26, RNA in situ)
- Gas1: (TS26, RNA in situ)
- Gas5: (TS26, RNA in situ)
- Gclc: (TS26, RNA in situ)
- Gfra1: (TS21, RNA in situ)
- Gja1: (TS23, RNA in situ)
- Gm3134: (TS23, RNA in situ)
- Gpc3: (TS23, RNA in situ)
- Gpr176: (TS23, RNA in situ)
- Greb1: (TS23, RNA in situ)
- Greb1l: (TS24, RNA in situ) PMID:29100091; (TS27, RNA in situ) PMID:29100091
- Grhl1: (TS21, RNA in situ)
- Gria4: (TS21, RNA in situ); (TS23, RNA in situ)
- Grik2: (TS26, RNA in situ)
- Gsr: (TS26, RNA in situ)
- Gss: (TS26, RNA in situ)
- Gulp1 (GULP, engulfment adaptor PTB domain containing 1): (TS23, RNA in situ); (TS21, RNA in situ)
- Hand1: (TS23, RNA in situ)
- Hapln1: (TS23, RNA in situ)
- Hey1: (TS26, RNA in situ)
- Hhex: (TS23, RNA in situ)
- Hmgb2: (TS22, RNA in situ) PMID:28535371
- Hmgn2: (TS25, RNA in situ) PMID:9727833
- Hnf1b: (TS23, RNA in situ)
- Hoxa10: (TS20, RNA in situ); (TS23, RNA in situ)
- Hoxa11: (TS22, RNA in situ) PMID:7789268; (TS23, RNA in situ)
- Hoxa11os: (TS22, RNA in situ) PMID:7789268
- Hoxc8: (TS23, RNA in situ)
- Hpgd (hydroxyprostaglandin dehydrogenase 15 (NAD)): (TS23, RNA in situ)
- Hs3st3b1: (TS21, RNA in situ)
- Id1: (TS23, RNA in situ)
- Id2: (TS23, RNA in situ)
- Id3: (TS26, RNA in situ); (TS23, RNA in situ)
- Igfbp2: (TS21, RNA in situ)
- Igsf5: (TS26, RNA in situ)
- Itga9: (TS21, RNA in situ)
- Jag1: (TS23, RNA in situ)
- Kank1: (TS26, RNA in situ)
- Kcnj16: (TS26, RNA in situ)
- Kcnn4: (TS27, RNA in situ)
- Khsrp: (TS23, RNA in situ)
- Kif11: (TS22, RNA in situ) PMID:28535371
- Kif15: (TS22, RNA in situ) PMID:28535371
- Kif20a: (TS22, RNA in situ) PMID:28535371
- Kif23: (TS22, RNA in situ) PMID:28535371
- Kif5c: (TS21, RNA in situ)
- Kitl: (TS23, RNA in situ)
- Klhl4: (TS21, RNA in situ)
- Kmt2e: (TS23, RNA in situ)
- Kpna2: (TS22, RNA in situ) PMID:28535371
- Krt18 (keratin 18): (TS26, RNA in situ)
- Krt23: (TS27, RNA in situ); (TS26, RNA in situ)
- Krt7: (TS26, RNA in situ)
- Krt8: (TS26, RNA in situ)
- Lama1: (TS26, RNA in situ)
- Lama5: (TS26, RNA in situ)
- Lamb1: (TS26, RNA in situ)
- Ldha: (TS26, RNA in situ)
- Lgals1: (TS21, RNA in situ); (TS23, RNA in situ)
- Lhx1: (TS23, RNA in situ); (TS25, RNA in situ); 2 more
- Lig1: (TS26, RNA in situ)
- Lix1l (Lix1-like): (TS23, RNA in situ)
- Lmcd1: (TS21, RNA in situ)
- Lrp2: (TS23, immunohistochemistry)
- Ltbp1: (TS23, RNA in situ); (TS20, RNA in situ); 1 more
- Mad2l1 (MAD2 mitotic arrest deficient-like 1): (TS22, RNA in situ) PMID:28535371
- Mboat1: (TS26, RNA in situ)
- Mcm7: (TS26, RNA in situ)
- Me2: (TS23, RNA in situ)
- Meg3: (TS21, RNA in situ)
- Meis1: (TS23, RNA in situ)
- Meox2: (TS27, RNA in situ); (TS25, RNA in situ); 1 more
- Mfap2: (TS23, RNA in situ)
- Mfap4: (TS23, RNA in situ)
- Mgst1: (TS26, RNA in situ)
- Mir9-2hg: (TS23, RNA in situ)
- Mis18bp1: (TS22, RNA in situ) PMID:28535371
- Mki67 (antigen identified by monoclonal antibody Ki 67): (TS22, RNA in situ) PMID:28535371; (TS27, immunohistochemistry) PMID:21949185
- Mmrn1: (TS23, RNA in situ)
- Ms4a6b: (TS23, RNA in situ)
- Mtmr7: (TS23, RNA in situ)
- Myc (Myc proto-oncogene, bHLH transcription factor): (TS23, RNA in situ)
- Myl9: (TS23, RNA in situ); (TS21, RNA in situ)
- Myo5b: (TS26, RNA in situ)
- Nampt: (TS23, RNA in situ)
- Ncam1: (TS27, immunohistochemistry) PMID:19581823
- Ncapg: (TS22, RNA in situ) PMID:28535371
- Ncaph: (TS22, RNA in situ) PMID:28535371
- Negr1 (neuronal growth regulator 1): (TS26, RNA in situ)
- Nek1: (TS21, immunohistochemistry) PMID:25030234
- Niban1: (TS23, RNA in situ)
- Npnt: (TS23, RNA in situ)
- Nppc: (TS25, RNA in situ) PMID:12475749
- Npr3: (TS23, RNA in situ)
- Npy: (TS21, RNA in situ); (TS23, RNA in situ)
- Npy2r: (TS23, RNA in situ)
- Nr2f2: (TS21, RNA in situ); (TS23, RNA in situ)
- Nuak1: (TS26, RNA in situ)
- Nuf2: (TS22, RNA in situ) PMID:28535371
- Nusap1: (TS22, RNA in situ) PMID:28535371
- Olfml3: (TS23, RNA in situ)
- Pax2: (TS27, immunohistochemistry) PMID:19581823; (TS22, immunohistochemistry) PMID:1311084; 7 more
- Pax8 (paired box 8): (TS23, RNA in situ); (TS21, RNA in situ) PMID:1723950
- Pbk: (TS22, RNA in situ) PMID:28535371
- Pbx1: (TS22, immunohistochemistry) PMID:12591246; (TS24, immunohistochemistry) PMID:11118899
- Pcdhg: (TS27, immunohistochemistry) PMID:19956686
- Pclaf: (TS22, RNA in situ) PMID:28535371
- Pde8b: (TS26, RNA in situ)
- Pdgfra: (TS23, RNA in situ); (TS21, RNA in situ)
- Peg3 (paternally expressed 3): (TS23, RNA in situ)
- Pgf: (TS23, RNA in situ)
- Phf19 (PHD finger protein 19): (TS27, RNA in situ)
- Pid1: (TS23, RNA in situ); (TS21, RNA in situ)
- Pimreg: (TS22, RNA in situ) PMID:28535371
- Pkd1: (TS25, RNA in situ) PMID:10213389; (TS26, RNA in situ) PMID:10781953; 1 more
- Pkd2: (TS26, RNA in situ) PMID:10781953
- Plekha1: (TS26, RNA in situ)
- Pou3f1: (TS23, RNA in situ)
- Pou3f3: (TS23, RNA in situ)
- Ppm1l: (TS26, RNA in situ)
- Ppp1r14b: (TS23, RNA in situ)
- Prc1: (TS22, RNA in situ) PMID:28535371
- Prickle2: (TS23, RNA in situ); (TS21, RNA in situ)
- Prr5l: (TS26, RNA in situ)
- Prss8: (TS26, RNA in situ)
- Psd2: (TS21, RNA in situ)
- Psme3: (TS21, RNA in situ)
- Ptch1: (TS28, RNA in situ); (TS27, RNA in situ); 1 more
- Ptma: (TS26, RNA in situ) PMID:8866647
- Ptn: (TS23, RNA in situ)
- Ptpro: (TS23, RNA in situ)
- Racgap1: (TS22, RNA in situ) PMID:28535371
- Rarres2: (TS23, RNA in situ)
- Rassf2: (TS23, RNA in situ)
- Rbpjl: (TS23, RNA in situ)
- Reln: (TS23, RNA in situ)
- Rem1: (TS23, RNA in situ)
- Ret: (TS23, RNA in situ); (TS27, RNA in situ)
- Rhbg: (TS26, RNA in situ)
- Rian: (TS23, RNA in situ) PMID:21855964; (TS23, RNA in situ) PMID:21305344
- Rnf186: (TS23, RNA in situ)
- Rnpc3: (TS23, RNA in situ)
- Rrm2: (TS22, RNA in situ) PMID:28535371
- Rspo1: (TS21, RNA in situ)
- Rspo3: (TS23, RNA in situ)
- S1pr3: (TS21, RNA in situ)
- Sall1: (TS23, RNA in situ)
- Scnn1g: (TS26, RNA in situ)
- Sdhd: (TS26, RNA in situ)
- Sema3c: (TS26, RNA in situ)
- Sema5a: (TS21, RNA in situ); (TS23, RNA in situ)
- Sgcg: (TS23, RNA in situ)
- Sgip1: (TS23, RNA in situ)
- Shcbp1: (TS22, RNA in situ) PMID:28535371
- Sirt3 (sirtuin 3): (TS26, immunohistochemistry) PMID:34880332
- Six2: (TS25, RNA in situ); (TS26, immunohistochemistry) PMID:34880332; 2 more
- Slc12a1: (TS24, RNA in situ) PMID:7573490; (TS26, RNA in situ)
- Slc12a2: (TS27, RNA in situ) PMID:16814616; (TS26, RNA in situ)
- Slc12a8: (TS26, RNA in situ)
- Slc1a1: (TS26, RNA in situ)
- Slc25a3: (TS26, RNA in situ)
- Slc25a5: (TS26, RNA in situ)
- Slc32a1: (TS23, RNA in situ)
- Slc8a1: (TS26, RNA in situ)
- Slco4c1: (TS23, RNA in situ); (TS21, RNA in situ)
- Smc2: (TS22, RNA in situ) PMID:28535371
- Smc4 (structural maintenance of chromosomes 4): (TS22, RNA in situ) PMID:28535371
- Smoc2: (TS21, RNA in situ)
- Snai2: (TS23, RNA in situ)
- Snap91: (TS26, RNA in situ)
- Sncaip: (TS23, RNA in situ)
- Snrpa1: (TS26, RNA in situ)
- Sorl1: (TS26, RNA in situ)
- Sort1 (sortilin 1): (TS26, RNA in situ)
- Sox11: (TS26, RNA in situ) PMID:23559562
- Sox12: (TS26, RNA in situ) PMID:23559562
- Sox18: (TS23, RNA in situ)
- Sox4: (TS26, RNA in situ) PMID:23559562
- Sox7: (TS23, RNA in situ)
- Sox8 (SRY (sex determining region Y)-box 8): (TS23, RNA in situ)
- Sox9: (TS23, RNA in situ); (TS27, RNA in situ)
- Sparc: (TS23, RNA in situ)
- Spc25: (TS22, RNA in situ) PMID:28535371
- Spi1: (TS27, RNA in situ)
- Srgap1: (TS21, RNA in situ) PMID:26026792; (TS22, RNA in situ) PMID:26026792
- Stac2: (TS26, RNA in situ)
- Stard4: (TS23, RNA in situ)
- Stc1: (TS21, RNA in situ)
- Svopl: (TS23, RNA in situ)
- Tbc1d14: (TS26, RNA in situ)
- Tbx2: (TS21, RNA in situ)
- Tcf21: (TS23, RNA in situ)
- Tead2: (TS24, RNA in situ) PMID:8702974
- Tes: (TS23, RNA in situ)
- Tesc: (TS23, RNA in situ)
- Tfap2b: (TS23, RNA in situ)
- Tgfb1i1: (TS23, RNA in situ)
- Tgfbi: (TS23, RNA in situ)
- Tk1: (TS22, RNA in situ) PMID:28535371
- Tmem100: (TS27, RNA in situ); (TS20, RNA in situ); 2 more
- Top2a: (TS22, RNA in situ) PMID:28535371
- Tpm2: (TS23, RNA in situ)
- Tpx2: (TS22, RNA in situ) PMID:28535371
- Traf1: (TS27, RNA in situ)
- Uqcrc1: (TS26, RNA in situ)
- Uqcrh: (TS26, RNA in situ)
- Vav3 (vav guanine nucleotide exchange factor 3): (TS26, RNA in situ)
- Vcan: (TS23, RNA in situ)
- Vldlr: (TS23, RNA in situ)
- Wfdc2 (WAP four-disulfide core domain 2): (TS20, RNA in situ); (TS23, RNA in situ)
- Wnk4: (TS26, RNA in situ)
- Wnt11: (TS27, RNA in situ); (TS26, RNA in situ); 1 more
- Wnt4: (TS23, RNA in situ); (TS27, RNA in situ); 3 more
- Wnt7b: (TS23, RNA in situ)
- Wnt9b: (TS27, RNA in situ); (TS25, RNA in situ); 1 more
- Wt1: (TS27, RNA in situ); (TS23, immunohistochemistry); 3 more
- Ywhaq: (TS23, RNA in situ)
- Zeb1: (TS23, RNA in situ)
- Zfp87: (TS26, RNA in situ)
